Organism: Homo sapiens
Source: Enrichr library DepMap CRISPR GeneDependency CellLines 2023
Set type: genes whose CRISPR knockout reduces the fitness of a cancer cell line
Resource: https://depmap.org/

Genes (701):
AARS2, ACAD9, ACD, ACTR5, ADAMTSL4, ADAMTSL5, ADAT3, ADNP, ADRM1, ADSS2, AGO3, AHCYL1, AJM1, AKIRIN1, ALDOC, ALG10B, ALKBH5, AMY2A, ANGPTL6, ANKRD17, ANKRD49, ANKRD65, ARHGAP11A, ARL10, ARL6IP6,
ARMC10, ARMC5, ARSA, ARTN, ATP1B3, ATP23, ATP5ME, ATP5PF, ATP5PO, ATP6V0A2, ATRX, AURKAIP1, BAP1, BARD1, BCAP31, BCL9L, BCS1L, BECN1, BET1, BRAP, BRAT1, BRCA2, BRPF1, BTAF1, BTBD9,
C11orf91, C16orf86, C1QBP, C6orf136, C8orf33, CA5A, CABIN1, CAD, CALCA, CAMLG, CARS2, CASC3, CCDC12, CCDC142, CCDC74B, CCDC9, CCNE1, CD276, CDCA3, CDK5RAP3, CDK6, CDS2, CEBPD, CELF2, CENPB,
CENPF, CEP85, CEPT1, CHCHD3, CHD1, CHD2, CHD7, CHD8, CHP1, CHRAC1, CHTF18, CHTF8, CHTOP, CIAO2A, CIT, CLCC1, CLK2, CLTB, CMIP, CNIH4, CNOT2, CNOT7, COA1, COA3, COA5,
COA6, COA7, COASY, COG2, COG4, COG5, COG6, COG7, COMMD5, COMT, COQ2, COQ3, COQ7, CORO6, COX11, COX18, COX19, COX4I1, COX5B, COX6B1, COX6C, COXFA4, CPAMD8, CS, CSH2,
CSTF2, CTRB2, CXXC1, CYC1, CYS1, DARS2, DAXX, DBNDD1, DDN, DDRGK1, DDX28, DHODH, DHX30, DIAPH3, DIDO1, DLD, DLST, DMKN, DNAJA1, DNAJB6, DNAJC10, DNAJC19, DNAJC30, DNLZ, DOLK,
DPH1, DPH2, DPH6, DPM3, DPY30, DROSHA, DSCC1, DYNLT4, EARS2, ECSIT, EED, EHMT1, EHMT2, EIF3K, EIF3L, ELOA, ELOF1, EMC1, ENDOG, EP300, EPC1, EPC2, EPOP, ERAL1, ERBB2,
ERBB4, ESRRA, EXOC7, EXOC8, EZH2, FAAP100, FAAP20, FAM117B, FAM219A, FAM25A, FAM50A, FARS2, FASTKD4, FASTKD5, FBXO11, FDX1, FERMT2, FEV, FGFR1, FLOT1, FNDC10, FOXL1, FOXN3, FOXRED1, FSCN1,
FXR1, G3BP2, GAB2, GAD1, GANAB, GATB, GATC, GCN1, GCSH, GET1, GET4, GFM2, GLRX3, GLRX5, GNL1, GOLGA8M, GON4L, GPI, GPIHBP1, GRM1, GRSF1, GTPBP10, GTPBP8, H1-2, H2AC25,
H2AC7, H2AC8, H2BC26, H3-4, H3C2, H3C4, H3C7, H4C1, HARS2, HAX1, HCCS, HCN2, HECTD1, HEY1, HIGD2A, HJV, HLA-DMA, HMBS, HNRNPA1, HNRNPA2B1, HNRNPD, HNRNPR, HOXD13, HRAS, HSD17B10,
HSF1, HSP90AB1, HSPA14, HUS1, IBA57, ICE2, IDH3A, IFRD2, IL9R, IMMT, IMPDH2, INHBE, INS, INTS13, ITGAV, ITGB5, ITM2B, IWS1, JTB, KAT2A, KCNJ9, KCNK7, KCTD10, KDM1A, KEAP1,
KHDRBS1, KIAA1143, KIF18B, KIF2C, KLF5, KLHDC3, KNTC1, LACTB, LAGE3, LAMTOR4, LARS2, LCN10, LDB1, LDLR, LEMD2, LENG1, LENG8, LGALS7B, LGALS9B, LIAS, LIG3, LILRB2, LIN54, LIPT1, LLPH,
LMNB1, LRRC37A2, LRRC37A3, LRRC37B, LSM12, LST1, LTC4S, LYRM2, LYRM7, MALSU1, MAML1, MAML2, MAN1A2, MAPK14, MAPK1IP1L, MAPK6, MAPRE1, MARCHF5, MARCHF9, MBNL1, MCAT, MCCD1, MCMBP, MDK, MDM2,
MDM4, MEAF6, MECR, MED15, MED19, MED7, MEN1, METTL17, METTL23, MGAT1, MIB1, MICOS10, MICOS13, MIIP, MIMS1, MIOS, MIPEP, MMP17, MOK, MRM2, MRM3, MRPL12, MRPL14, MRPL15, MRPL16,
MRPL17, MRPL18, MRPL19, MRPL2, MRPL23, MRPL24, MRPL28, MRPL3, MRPL40, MRPL46, MRPL47, MRPL48, MRPL50, MRPL54, MRPL58, MRPL9, MRPS17, MRPS18B, MRPS25, MRPS26, MRPS28, MRPS30, MRPS31, MRPS6, MRPS7,
MRPS9, MSL1, MT2A, MTERF3, MTERF4, MTG1, MTO1, MTRF1L, MYG1, MZF1, NAA40, NAF1, NASP, NAV1, NCLN, NCSTN, NDUFA1, NDUFA10, NDUFA3, NDUFA5, NDUFA6, NDUFA7, NDUFA8, NDUFA9, NDUFAF2,
NDUFAF3, NDUFAF4, NDUFAF6, NDUFAF7, NDUFB11, NDUFB2, NDUFB4, NDUFB5, NDUFB6, NDUFB8, NDUFC1, NDUFS1, NDUFS2, NDUFS3, NDUFS7, NDUFV1, NDUFV2, NFIB, NFKBIE, NFRKB, NFU1, NFYA, NGRN, NIPBL, NISCH,
NME2, NME6, NOA1, NONO, NOTCH2, NPM3, NSMCE1, NSUN4, NSUN5, NUBPL, OGA, OGFR, OR2T2, OR4N2, OTUB1, OTUD5, PABIR1, PAGR1, PARN, PARS2, PAXIP1, PC, PCNT, PDCL, PDE12,
PDS5A, PDSS1, PDSS2, PET100, PET117, PEX10, PEX11B, PFDN4, PGBDF, PGLS, PHF12, PHIP, PIAS1, PIGS, PLIN4, PMVK, POFUT1, POLE3, POLE4, POLG, POLG2, POLQ, POLR1G, PPA2, PPIH,
PPM1D, PPM1G, PPP1CC, PRAMEF18, PRCC, PRDX1, PRKCSH, PROCA1, PRORP, PRPF39, PRR12, PRR23A, PRR3, PRR7, PRRC2A, PRRC2C, PSENEN, PSG2, PSME3, PSMF1, PSPC1, PSTK, PTAR1, PTBP1, PTCD1,
PTK2, PTP4A1, PUM1, PUS1, PVRIG, PYGO2, PYURF, QRICH1, QRSL1, QTRT1, RAB11A, RAB35, RALGDS, RAPGEF2, RARS2, RBM10, RBSN, RCC1L, RCOR1, RDM1, REST, RFWD3, RGP1, RHOF, RING1,
RMND1, RNF123, RNF40, RPIA, RPP25L, RPUSD3, RPUSD4, RRAGA, RRP36, RSAD1, RSRC2, RTN4IP1, RTRAF, SCAF1, SCO1, SCO2, SCYL1, SDHAF1, SDHAF2, SDHB, SEPHS2, SEPSECS, SGCE, SGK1, SHC1,
SIGLEC11, SIVA1, SLC16A4, SLC25A19, SLC25A25, SLC25A26, SLC25A28, SLC25A5, SLC25A51, SLC2A1, SLC30A9, SLC31A1, SLC33A1, SLC35D1, SLC35D2, SLC38A2, SLC4A5, SLC4A7, SLC71A2, SLF2, SLFNL1, SMG8, SNRNP48, SOWAHC, SOX15,
SOX17, SP1, SPAG5, SPAG7, SPRED3, SRD5A3, SREK1, SRRM2, SRSF4, SRSF9, SSBP1, SSH2, SSR2, STAG2, STN1, SUCLA2, SUPT20H, SUZ12, SVBP, TACC3, TADA1, TADA2A, TADA2B, TADA3, TAF1D,
TAF3, TAF4, TAF5L, TAF6L, TAFAZZIN, TAPT1, TBC1D10C, TCERG1, TEKT2, TEKT4, TEN1, TFAP4, THAP12, THOC6, TIMMDC1, TINAGL1, TKT, TLCD1, TM2D2, TMEM11, TMEM190, TMEM242, TMX2, TOR2A, TOX4,
TRAF2, TRAF4, TRIM61, TRIP12, TRIP13, TRIT1, TRMT10C, TRUB2, TSC22D2, TSEN34, TSFM, TSLIG3B, TUBB4B, TUBE1, TUFM, TUSC2, TWF1, TWNK, TXNDC17, TXNL1, TXNRD1, UBAP2L, UBE2A, UBE2Q1, UBE2S,
UBE2Z, UBIAD1, UBR5, UCHL5, UFM1, UMPS, UNC119, UNC45A, UNC50, UNK, UQCC1, UQCC2, UQCC3, UQCR10, UQCRB, UQCRQ, USE1, USP1, USP35, UXS1, VCF2, VCL, VMA21, VPS29, VPS52,
VPS53, VPS54, WAC, WARS2, WDR48, WDR83OS, WIZ, WT1, XRCC2, YEATS2, YME1L1, YWHAG, ZBTB2, ZBTB7A, ZC3H3, ZFC3H1, ZFX, ZMYM3, ZNF143, ZNF217, ZNF273, ZNF587, ZNF658, ZNHIT1, ZW10,
ZZEF1

Set: BIN-67
